# regulation of natural killer cell proliferation

Organism: Sus scrofa
Source: Gene Ontology annotations
Aspect: biological process
Evidence codes: IEA electronic annotation; ISS sequence or structural similarity

Any process that modulates the frequency, rate or extent of natural killer cell proliferation.

Genes annotated directly (1):
- LEP (leptin): involved in, ISS; IEA

Further genes annotated to more specific terms (3):
IL12B, IL18, IL23A

Identifier: GO:0032817
Synonyms: regulation of NK cell proliferation
Parent terms: is a regulation of natural killer cell activation; is a regulation of lymphocyte proliferation
Regulates: regulates natural killer cell proliferation
Child terms with annotated genes: positive regulation of natural killer cell proliferation (3)
